# ZNF335 (zinc finger protein 335)

Organism: Homo sapiens
Source: RegNetwork

Targets (1):
- REST (RE1 silencing transcription factor)
